ADP transport
Aspergillus nidulans FGSC A4, Gene Ontology annotations

The directed movement of ADP, adenosine diphosphate, into, out of or within a cell, or between cells, by means of some agent such as a transporter or pore.

Identifier: GO:0015866
Parent terms: is a purine ribonucleotide transport; is a adenine nucleotide transport
Child terms with annotated genes: mitochondrial ADP transmembrane transport (1)
Aspect: biological process
Evidence codes: IBA biological aspect of ancestor; IEA electronic annotation

Genes annotated directly (1):
- ANIA_02173 (calcium-binding mitochondrial carrier protein): involved in, IBA

Genes annotated directly: involved in, IEA (5):
- ANIA_05269 (uncharacterized protein)
- ANIA_00257 (protein antA)
- pmp47 (putative peroxisomal membrane protein Pmp47)
- amcA (protein amc-1)
- ANIA_10303 (putative mitochondrial carrier protein)

Further genes annotated to more specific terms (1):
- ANIA_04064 (ADP/ATP carrier protein)
